Craniofacial-deafness-hand syndrome
Homo sapiens, Orphanet rare diseases and associated genes

A rare multiple congenital anomalies syndrome characterized by facial dysmorphism (including flat facial profile normal calvarium, hypertelorism, small downslanting palpebral fissures with an antimongoloid slant, hypoplastic nose with button tip and slitlike nares, and small, pursed mouth), profound sensorineural hearing loss/deafness and hand anomalies such as ulnar deviations and contractures of the hand.

Identifier: ORPHA:1529
Parent terms: is a Multiple congenital anomalies/dysmorphic syndrome without intellectual disability; is a Rare syndromic genetic deafness; is a Genetic multiple congenital anomalies/dysmorphic syndrome without intellectual disability

Associated genes (1):
- PAX3 (paired box 3): disease-causing germline mutation(s), PMID:8664898
